Organism: Rattus norvegicus
Source: miEAA, miRWalk Organs mature

microRNAs (2):
- rno-miR-192-5p
- rno-miR-215

microRNA set: Podocytes
